Organism: Homo sapiens
Source: ChEA3 tissue library, prostate
Content: genes co-expressed with the factor in samples of this tissue

Co-expressed genes (300):
RP11-20I6.1, RP11-417P24.1, HNRNPA3P5, RP11-972L6.2, RP11-227G15.6, RP11-399E6.2, SERPINE4P, CTD-2547E10.5, NDUFB8P2, TRAJ13, TRAJ45, MTCO2P15, MYH6, REREP1Y, CYCSP40, CTD-2323K18.3, RP11-493E3.1, RP11-123C21.1, TVP23CP2, MYF6, DPRXP4, COX6B1P2, RP11-71C5.2, TRAV26-1, EIF4BP5,
TRAV23DV6, DNAAF8, TAS2R63P, RPL7AP3, RP11-290D2.5, RP11-578F21.3, RP11-158I9.1, ZMYND19P1, TRIM51DP, RP11-3K24.3, TEX22, RP11-75L1.2, UBA52P8, CMA1, RP11-177N22.2, RPS3P7, TRAJ30, PRDX2P1, AGGF1P2, HNRNPA1P29, RP11-49K24.5, RP11-456J20.2, SOX8, RARRES2P4, RPL39P28,
RP11-465I4.3, TRAV32, RP11-263C16.2, CTC-421K24.1, CLYBL, RP5-879K22.1, SLC5A11, DDI1, RBM17P4, COX5BP8, TRDV1, MTND2P17, HNRNPA1P45, RP11-686D22.2, TRAJ21, RP11-169K19.1, RP11-330L19.2, ZC2HC1C, ARF1P2, RP11-212D3.2, TRAV8-2, MRPS21P7, GLUD1P5, CTRL, RP11-123C5.5,
FABP5P4, TRAJ32, NBR2, RP11-299A16.1, PRR20FP, OMP, RP11-269G24.7, SCGB1C1, SDR42E2, ESRRB, AP000662.9, RP11-325E5.4, RPL5P30, PLET1, RP11-295D4.7, RP11-271K11.6, ASB9P1, FGFBP3, CCDC70, FAM86C2P, NRL, TRAJ53, AF146191.1, RP11-708L7.7, KNOP1P2,
SLC46A1, RP11-93O14.1, C11orf65, MTCO3P15, RP11-428G5.4, PTTG1P1, PIH1D2, PRB3, FAM166AP4, TAS2R10, RP11-411G7.2, SLC35E1P1, RP5-867C24.1, AC087163.2, PRR13P3, PNLIPP1, RP11-527L4.9, TRAV21, RPS15AP1, RP5-1028K7.3, RP11-277J24.1, TKFC, FTH1P20, RP11-434C1.5, RP11-438F14.10,
GDF11, AL355480.1, SRSF8, CYCSP29, SEPTIN4, TRAJ17, C16orf89, PRH2, ANKRD54P1, KBTBD6, OSBPL9P4, RP11-242D8.2, RP11-2A1.1, KRT8P26, FAM186B, RPL17P40, AL590762.6, RPL35AP32, RP11-73E17.3, LOC100421166, KCNRG, MARCKSL1P1, MARK3P1, TPT1P12, ANP32AP1,
KBTBD4, HERC2P7, RP11-647O20.1, RP11-271K11.5, RP11-927P21.12, RP11-686D22.10, CLEC18B, RP11-242D8.3, KLF17P1, SPMAP2, RPL21P109, C1DP5, F7, RP11-1042B17.2, CTA-331F8.1, RPL32P26, TMEM80, RPL13P4, RP11-666O2.1, RP5-1163L11.2, FAM204CP, ATP5MGP6, TMEM86A, PTGDR, ABCA17P,
RPS20P33, ANKRD16, RP11-798G7.4, RPL18P10, PRKXP1, FGF22, HDDC3, SLC18A3, RP11-927P21.8, LINGO3, SFXN4, KICS2, HSD17B1, HNRNPA3P11, RP11-439M15.1, TRAJ11, RP11-565H13.3, RP11-573M3.3, RP11-831F12.3, RPS15AP7, OR4F21, ISCA1P3, SH3GL1P2, C10orf71, RP11-697E2.6,
HMGB3P4, IGHV6-1, GSC, CISD3, RP11-666O2.4, HPR, TRAJ44, RP11-176H8.3, AQP11, RP11-561C5.7, RP11-211A18.2, RP11-408I18.9, PHB1P9, RP11-129G17.2, MTND4LP18, CDH20, AC006449.1, AC006449.2, MORN4, AC018865.5, RP11-110I1.5, RP11-266L9.6, ATP5PBP5, ARRDC5, SRL,
AK4P2, RCC2P6, RPS2P39, MPI, AC096949.1, VPS33B, DSTNP2, TMEM186, TRAJ40, RP11-677M14.6, BNIP3P6, C11orf71, RFXAP, RP11-574K11.27, HNRNPA1P50, U47924.6, DIS3L, RP11-17E4.1, OR7E93P, RP11-228M15.1, HOGA1, ZNF689, SRMP2, FRAT1, RPS2P55,
TRAJ28, CDADC1, RP11-956A19.1, NME1P1, RP11-411B6.6, FITM1, HMGB1P24, PHKB, RP11-757G14.3, RP11-93L14.1, RP11-69H7.4, DOC2A, RP11-183E9.2, FRMPD1, SARM1, CTD-3193K9.1, ZNF287, NDUFB4P3, ARHGAP19-SLIT1, ZNF764, UQCC6, RP11-327P2.7, VPS35L, KLHL35, SNRPCP10,
SUMO2P12, OR6L2P, KRR1P1, PHB1P2, P3H4, SNRPGP14, NRBF2P5, AC087392.1, TRAV1-1, LBHD1, TRAV18, FKBP1AP2, BMS1P15, HNRNPA1P5, ITGAD, NLE1, RP11-87N3.6, PRB4, RP11-613C6.4, EEF2KMT, CTAGE7P, RP11-501C14.9, RP11-339B9.1, RP11-19G24.2, ROM1

Transcription factor: ALX4 (ALX homeobox 4)
